Organism: Homo sapiens
Source: ChEA3 tissue library, colon
Content: genes co-expressed with the factor in samples of this tissue

Co-expressed genes (300):
XAB2, INTS11, PTOV1, POLRMT, CCDC124, KIFC2, ANAPC2, CTB-50L17.10, CDC37, TCF25, MIB2, SCYL1, CXXC1, FZR1, NELFB, RFNG, ATG4B, MVB12A, HGS, SSBP4, YJEFN3, HSF1, RING1, NCAPH2, GPS1,
FBRSL1, HES4, CPSF1, SARS2, DUS1L, SCRIB, BRAT1, TAF1C, MAN1B1, NUBP2, EIF3G, FAAP100, RHOT2, STX10, PIDD1, SYMPK, PNPLA6, SELENOO, TMEM259, SREBF1, PNKP, ADGRB1, ECI1, TADA3, ATP5F1D,
TSPAN17, EVI5L, STK25, C1orf159, CUEDC2, TRAF7, TRIR, NAPRT, RHPN1, PPFIA3, ISYNA1, FASTK, TMED1, SNRNP70, CLASRP, MRPL38, GPAA1, GNB2, MRPL41, TSEN54, NOC4L, DCAF15, GTF2F1, CDK11B, MAP2K2,
DVL1, STK11, GET3, CLPP, BAG6, ATP13A1, DALRD3, SLC66A2, LZTR1, PUF60, FBXL6, LRRC45, NME3, EDC4, ARF5, FAU, OGFOD3, UBE2J2, TBC1D10B, ZNF598, CDC34, KRI1, ZDHHC8, ARHGEF19, CNTROB,
KLHL17, GPX4, UNC45A, PPP6R2, REXO1, BOP1, SSNA1, DAZAP1, KLF16, INTS1, CSNK1G2, ESPN, INO80E, KCNH3, LRFN4, SLC22A31, MAP2K7, MFSD12, NAT9, PTGES2, TNFRSF18, AURKAIP1, PAXX, IRF3, LMF2,
SLC52A2, TAOK2, ANO8, SART1, SLC39A3, TSR3, HDAC10, TMEM151A, PRKCSH, NPDC1, PIH1D1, ZNF205, THOC6, DPP7, CCHCR1, LMTK3, MUM1, NCLN, BTBD2, BAIAP3, ASIC3, LRRC14, CACNA2D2, DNAAF3, VPS16,
SHARPIN, ARMC7, SDF4, PPP4C, WBP2, TBCD, ARFGAP1, RPS16, SPOUT1, ACD, FBXL15, ATAD3A, UCKL1, GYS1, ARHGDIA, MRPS34, MAF1, ATP6V0C, ZNF513, MEN1, YJU2B, EEF1D, NELFA, VPS28, PPP1R12C,
ICAM5, SAMD1, WRAP73, VPS4A, THOP1, PTH2, PACSIN1, NSUN5, ACOT7, NT5C, RNF123, WHRN, GTF2H4, CNOT3, AMDHD2, RBM10, OGFR, GABRD, RUSF1, CHMP1A, INPP5E, TMEM59L, SNAPC4, BCKDK, PACS2,
SCNN1D, MLF2, TLE2, PRR14, ACAP3, GRIN1, MRPL28, HACL2, ABCA2, AP2A1, P2RY11, RPS6KA4, RNF31, CEP131, CRLF1, ZNF768, CORO1B, LTBP3, PTDSS2, TOP3B, SRRT, POLL, TIMM44, C2CD4C, C1orf35,
HIP1R, KAT5, SPDYC, TOP1MT, DPH7, ZFTRAF1, FARSA, RNF208, RPL18A, C11orf68, MROH6, DXO, SORBS3, CTU2, USP19, RAB26, ZNF76, TSC2, MTA1, RUVBL2, GIT1, CD164L2, CIRBP, TEDC1, SLC2A4RG,
ESS2, CDK10, CPLX1, STRN4, EML3, ADAMTS13, VARS1, ART5, HRAS, MAP3K11, GGA1, ADGRL1, LRSAM1, PANK4, MYPOP, YJU2, VWA5B2, ATP2A1, RTN4RL2, B4GALT7, GCAT, PIGQ, CCDC85B, H1-10, GTPBP6,
WASH6P, FLYWCH1, ZNF653, ERI3, P4HTM, PRR22, DDX54, KREMEN2, IRF2BP1, TLE5, NDUFB7, PHRF1, GAS2L1, UCN, NOC2L, SCX, PCSK4, PPP1R37, PPP1R35, CHTF18, SMARCB1, ABCB8, EXOSC4, NISCH, CD2BP2

Transcription factor: HMG20B (high mobility group 20B)
